Organism: Homo sapiens
Source: Rat Genome Database disease ontology annotations
Evidence codes: IAGP association of genotype and phenotype

Genes annotated directly (1):
- MMADHC (metabolism of cobalamin associated D): IAGP from ClinVar; IAGP from OMIM; IAGP from ClinVar PMID:25741868

Disease: methylmalonic acidemia cblD type
Identifier: DOID:9009058
Synonyms: MACD; Methylmalonic aciduria, cblD type; Methylmalonic aciduria, cblD type, variant 2
Parent terms: is a methylmalonic acidemia
